GAD Gene-Disease Associations
Organism: Homo sapiens
Source: Harmonizome
Gene-disease associations curated from genetic association studies

## coronary disease; coronary heart disease; heart failure; inflammation; ventricular dysfunction
disease cluster belonging to disease group cardiovascular (Genetic Association Database)
Genes: NR3C1

## myocardial infarct; heart disease, ischemic; hypertension; left ventricular hypertrophy
disease cluster belonging to disease group cardiovascular (Genetic Association Database)
Genes: AGTR2

## resp distress syndrome neonatal; respiratory distress syndrome, newborn
disease cluster belonging to disease group unknown (Genetic Association Database)
Genes: ACE, NOS3, SFTPC

## melanoma; neoplasm invasiveness; skin neoplasms
disease cluster belonging to disease group cancer (Genetic Association Database)
Genes: BRAF, GDNF, NRAS

## alcoholic intoxication; alcoholism
disease cluster belonging to disease group chemdependency (Genetic Association Database)
Genes: ALDH2

## meningomyelocele; spinal dysraphism
disease cluster belonging to disease group unknown (Genetic Association Database)
Genes: BRCA1

## adenocarcinoma, follicular; carcinoma, papillary; melanoma; thyroid neoplasms
disease cluster belonging to disease group cancer (Genetic Association Database)
Genes: MC1R

## cirrhosis, biliary primary; cholangitis, sclerosing
disease cluster belonging to disease group other (Genetic Association Database)
Genes: ABCB11, ABCB4

## arthritis, rheumatoid; disease progression
disease cluster belonging to disease group immune (Genetic Association Database)
Genes: HLA-DRB1

## chronic pancreatitis.
A chronic form of pancreatitis. (Human Phenotype Ontology, HP_0006280)
Genes: SPINK1

## carcinoma, squamous cell; cocarcinogenesis; mouth neoplasms; papillomavirus infections; squamous cell carcinoma
disease cluster belonging to disease group cancer (Genetic Association Database)
Genes: MDM2

## primary congenital glaucoma
Xref MGI. (Human Disease Ontology, DOID_0050593)
Genes: CYP1B1

## community-acquired pneumonia (cap)
disease cluster belonging to disease group infection (Genetic Association Database)
Genes: LTA, TNF

## diabetes mellitus type ii; diabetes mellitus, type 2; insulin resistance; obesity
disease cluster belonging to disease group metabolic (Genetic Association Database)
Genes: LEPR, PPARG

## sepsis; systemic infection; wounds, nonpenetrating
disease cluster belonging to disease group immune (Genetic Association Database)
Genes: LTA, TNF

## hyperhomocysteinemia; optic neuropathy, ischemic
disease cluster belonging to disease group metabolic (Genetic Association Database)
Genes: MTHFR

## dawson's inclusion body encephalitis; subacute sclerosing panencephalitis
disease cluster belonging to disease group neurological (Genetic Association Database)
Genes: AGTR1, IFNG, IL12B, IL2

## leukemia, promyelocytic, acute
Genes: FLT3

## glucose metabolism disorders; obesity; spinal dysraphism
disease cluster belonging to disease group metabolic (Genetic Association Database)
Genes: LEPR, SLC2A1

## cocaine-related disorders
Genes: CDNF, DRD2, DRD3, MANEA, SLC6A3

## cardiac disease
disease cluster belonging to disease group cardiovascular (Genetic Association Database)
Genes: CRP, SERPINE1

## constipation; diarrhea; irritable bowel syndrome
disease cluster belonging to disease group unknown (Genetic Association Database)
Genes: SLC6A4

## carcinoma; choroid plexus neoplasms; choroid plexus papilloma; papilloma, choroid plexus
disease cluster belonging to disease group cancer (Genetic Association Database)
Genes: MDM2, TP53

## heparin-induced thrombocytopenia
Low platelet count following administration of unfractionated or (less commonly) low-molecular weight heparin. (Human Phenotype Ontology, HP_0011874)
Genes: FCGR2A

## duodenal ulcer; gastritis; helicobacter infections; stomach neoplasms
disease cluster belonging to disease group cancer (Genetic Association Database)
Genes: IL1B, IL1RN, LTA, TNF

## cardiovascular diseases; myocardial infarction; recurrence
disease cluster belonging to disease group cardiovascular (Genetic Association Database)
Genes: F2, F5, F7, FGB, SERPINE1

## carcinoma, squamous cell; cheilitis; lip neoplasms
disease cluster belonging to disease group cancer (Genetic Association Database)
Genes: FGFR3

## adenocarcinoma; carcinoma, squamous cell; esophageal neoplasms; oesophageal neoplasm; squamous cell carcinoma; stomach neoplasms
disease cluster belonging to disease group cancer (Genetic Association Database)
Genes: CDH1, MTHFR, PLCE1, XRCC1

## insulin and homa levels
disease cluster belonging to disease group metabolic (Genetic Association Database)
Genes: CETP

## fibrosis
Genes: CAV1, HLA-C

